# macrolide transmembrane transporter complex

Organism: Escherichia coli K-12
Source: Gene Ontology annotations
Aspect: cellular component
Evidence codes: IEA electronic annotation

A bacterial transmembrane transporter complex that spans the entire cell membrane system and possesses ATP-dependent xenobiotic transport activity pumping drugs (typically antibiotics) and other toxins directly from the cytosol out of the bacterial cell. Typically, it is trimeric consisting of a inner membrane ATPase (IMP), a periplasmic membrane fusion protein (MFP) and an outer membrane factor (OMF). In E. coli, macrolide transporter complexes may consists of MacB (IMP), MacA (MFP) and TolC (OMF) or AcrB (IMP), AcrA (MFP) and TolC (OMF). Trimeric TolC is a common OMF found in many macrolide transporter complexes.

Genes annotated directly (1):
- macA (ABC-type tripartite efflux pump membrane fusion protein): part of, IEA

Further genes annotated to more specific terms (2):
macB tolC

Identifier: GO:1990195
Parent terms: is a transmembrane transporter complex
Child terms with annotated genes: MacAB-TolC complex (3)
